Organism: Canis lupus familiaris
Source: Gene Ontology annotations
Aspect: cellular component
Evidence codes: IBA biological aspect of ancestor; IEA electronic annotation

Genes annotated directly (2):
- PRPS1 (phosphoribosyl pyrophosphate synthetase 1): part of, IBA; IEA
- PRPS1L1 (phosphoribosyl pyrophosphate synthetase 1 like 1): part of, IBA; IEA

Genes annotated directly: part of, IEA (4):
PRPSAP2 A0A8I3NS85 PRPSAP1 PRPS2

GO term: ribose phosphate diphosphokinase complex
A protein complex having ribose phosphate diphosphokinase activity.
Identifier: GO:0002189
Synonyms: phosphoribosylpyrophosphate synthetase complex; PRPP synthetase complex
Parent terms: is a transferase complex, transferring phosphorus-containing groups
